Organism: Mus musculus
Source: Alliance of Genome Resources disease annotations
Evidence codes: IEA electronic annotation

Associated genes (1):
- Pdyn (prodynorphin): implicated via orthology, IEA based on PDYN (Hsa)

Disease: spinocerebellar ataxia 23
An autosomal dominnant cerebellar ataxia that is characterized by slowly progressive ataxia, dysarthria, slow saccades and hyperreflexia, has material basis in mutation in the PDYN gene.
Identifier: DOID:0050973
Synonyms: PDYN-RELATED CONDITION; SCA23; spinocerebellar ataxia type 23
Parent terms: is a autosomal dominant cerebellar ataxia
